Disease: vitamin K deficiency bleeding
Species: Xenopus laevis
Database: Alliance of Genome Resources disease annotations
Description: A nutritional deficiency disease that is characterized by easy bleeding due to an inability to form blood clots caused by vitamin K deficiency, occurs most commonly in newborns, and has material basis in deficiency of vitamin K secondary to liver prematurity, lack of vitamin K in a breastmilk diet, largely sterile gut, malabsorption, diarrhea, chronic illness, menorrhagia, chronic kidney disease, and some medications.
Identifier: DOID:11249
Synonyms: deficiency of vitamin K; hemorrhagic disease of newborn; newborn hemorrhagic disease; newborn hemorrhagic diseases; vitamin K deficiencies; vitamin K deficiency
Parent terms: is a hemorrhagic disease; is a Infant, Newborn, Diseases; is a Infant Nutrition Disorders; is a Avitaminosis
Evidence codes: IEA electronic annotation

Associated genes (2):
- ggcx.L (gamma-glutamyl carboxylase L homeolog): implicated via orthology, IEA based on GGCX (Hsa)
- bglap.S (bone gamma-carboxyglutamate protein S homeolog): implicated via orthology, IEA based on BGLAP (Hsa)
